# 16434974-Table1

Organism: Homo sapiens
Source: Harmonizome dataset GeneSigDB Published Gene Signatures
Set type: PubMedID
Association: gene-PubMedID associations by PubMedID of publication reporting gene signature
Measurement: association by data aggregation

Genes (130):
MCM2, FEM1B, IL18, CCND2, F12, S100P, H1-2, RPA3, SOCS1, PCNA, CCNA2, TPX2, CKS1B, SEMA4D, H2BC10, PI3, DPP4, H2BC6, SERPINB13, STK17B, CXCR2, DEFB4A, STK17A, BIRC5, IFITM2,
CCND1, AKR1B10, CCNB2, DNASE1L3, PDCD4, IFI27, CCNG2, SELENOP, STRN3, IL20RA, CDC25B, IRF7, IFITM3, OXSR1, PROCR, CIDEA, IL6R, SMNDC1, CDKN3, S100A8, FOSB, PTGS2, E2F6, PTTG1, RRM2,
GSPT1, TNFRSF10B, S100A7, SERPINA1, CSE1L, PRIM1, NDC80, BAG3, PHLDA1, H2AC8, S100A2, BNIP3, MMP1, BAG5, TYMP, HCP5, H2AC19, MAPK6, H2BC12, MYC, MMP3, MCM3, OSMR, OAS3, CMC4,
IL33R, RNASEH2A, CXCL14, KPNA2, BAK1, SERPINB3, DIAPH2, RFC5, ARHGDIB, CDK7, TIMP1, IL1R2, NME6, BUB1B, PLK1, CASP8, IL13RA1, MAD2L1, CASP3, PPM1D, CASP4, H2BC7, CXCL8, HPSE, BAD,
SERPINB1, DAPK1, CDC5L, UBE4B, BNIP3L, CDKN1C, PARD3, PRDX2, IL24, CDK1, MX1, FOXN3, NCAPG, CCN2, PLK4, FOXO1, S100A9, XPC, TNFAIP3, MCM6, BCL2, GPX4, CAT, MCM5, TGFA,
PGF, CDC20, S100A6, H2BC21, CBX4

Study: PMID:16434974
Link: http://genesigdb.org/genesigdb/signaturedetail.jsp?signatureId=16434974-Table1
